Organism: Drosophila melanogaster
Source: Alliance of Genome Resources disease annotations
Evidence codes: IEA electronic annotation

Associated genes (76):
- Acer (Angiotensin-converting enzyme-related): marker via orthology, IEA based on Ace (Rno), Ace2 (Rno)
- Alp1 (Alkaline phosphatase 1): implicated via orthology, IEA based on PHO8 (Sce)
- Alp10 (Alkaline phosphatase 10): implicated via orthology, IEA based on PHO8 (Sce)
- Alp11 (Alkaline phosphatase 11): implicated via orthology, IEA based on PHO8 (Sce)
- Alp12 (Alkaline phosphatase 12): implicated via orthology, IEA based on PHO8 (Sce)
- Alp2 (Alkaline phosphatase 2): implicated via orthology, IEA based on PHO8 (Sce)
- Alp4 (Alkaline phosphatase 4): implicated via orthology, IEA based on PHO8 (Sce)
- Alp5 (Alkaline phosphatase 5): implicated via orthology, IEA based on PHO8 (Sce)
- Alp6 (Alkaline phosphatase 6): implicated via orthology, IEA based on PHO8 (Sce)
- Alp7 (Alkaline phosphatase 7): implicated via orthology, IEA based on PHO8 (Sce)
- Alp8 (Alkaline phosphatase 8): implicated via orthology, IEA based on PHO8 (Sce)
- Alp9 (Alkaline phosphatase 9): implicated via orthology, IEA based on PHO8 (Sce)
- Ance (Angiotensin converting enzyme): marker via orthology, IEA based on Ace (Rno), Ace2 (Rno)
- Ance-3 (Ance-3): marker via orthology, IEA based on Ace2 (Rno)
- cag (cag): implicated via orthology, IEA based on CENPB (Hsa)
- CAH1 (Carbonic anhydrase 1): implicated via orthology, IEA based on CA1 (Hsa), CA2 (Hsa)
- CAH3 (Carbonic anhydrase 3): implicated via orthology, IEA based on CA1 (Hsa)
- Ccn (Ccn): marker via orthology, IEA based on Ccn2 (Rno)
- CG10104 (uncharacterized protein): marker via orthology, IEA based on Ren (Rno)
- CG10226 (uncharacterized protein): implicated via orthology, IEA based on ABCB4 (Hsa)
- CG17134 (uncharacterized protein): marker via orthology, IEA based on Ren (Rno)
- CG5863 (uncharacterized protein): marker via orthology, IEA based on Ren (Rno)
- Dg (Dystroglycan): marker via orthology, IEA based on Dag1 (Rno)
- Dif (Dorsal-related immunity factor): marker via orthology, IEA based on RELA (Hsa)
- dl (dorsal): marker via orthology, IEA based on RELA (Hsa)
- Drip (drip): marker via orthology, IEA based on Aqp4 (Rno)
- ebd2 (earthbound 2): implicated via orthology, IEA based on CENPB (Hsa)
- Eglp1 (Entomoglyceroporin 1): marker via orthology, IEA based on Aqp4 (Rno)
- Eglp2 (Entomoglyceroporin 2): marker via orthology, IEA based on Aqp4 (Rno)
- Eglp3 (Entomoglyceroporin 3): marker via orthology, IEA based on Aqp4 (Rno)
- Eglp4 (Entomoglyceroporin 4): marker via orthology, IEA based on Aqp4 (Rno)
- FoxP (Forkhead box P): marker via orthology, IEA based on FOXP3 (Hsa)
- Hml (Hemolectin): marker via orthology, IEA based on MUC2 (Hsa)
- Ho (Heme oxygenase): marker via orthology, IEA based on Hmox1 (Rno)
- hop (hopscotch): implicated via orthology, IEA based on Jak2 (Rno)
- Hr96 (Hormone receptor-like in 96): implicated via orthology, IEA based on VDR (Hsa)
- l(3)72Dn (lethal (3) 72Dn): implicated via orthology, IEA based on UTP4 (Hsa)
- LBR (Lamin B receptor): implicated via orthology, IEA based on LBR (Hsa)
- Mdr49 (Multi drug resistance 49): implicated via orthology, IEA based on ABCB4 (Hsa)
- Mdr50 (Multi drug resistance 50): implicated via orthology, IEA based on ABCB4 (Hsa)
- Mdr65 (Multi drug resistance 65): implicated via orthology, IEA based on ABCB4 (Hsa)
- Moe (Moesin): implicated via orthology, IEA based on Msn (Rno)
- MRP (Multidrug-Resistance like Protein 1): marker via orthology, IEA based on Abcc2 (Rno)
- nec (necrotic): marker via orthology, IEA based on Agt (Rno)
- Nos (Nitric oxide synthase): marker via orthology, IEA based on Nos2 (Rno), Nos3 (Rno)
- Nup62 (Nucleoporin 62kD): implicated via orthology, IEA based on NUP62 (Hsa)
- Oatp33Ea (Organic anion transporting polypeptide 33Ea): marker via orthology, IEA based on Slco1a1 (Rno), Slco1c1 (Rno)
- Oatp58Da (Organic anion transporting polypeptide 58Da): marker via orthology, IEA based on Slco1c1 (Rno)
- Oatp58Db (Organic anion transporting polypeptide 58Db): marker via orthology, IEA based on Slco1a1 (Rno), Slco1c1 (Rno)
- Oatp58Dc (Organic anion transporting polypeptide 58Dc): marker via orthology, IEA based on Slco1c1 (Rno)
- Oatp74D (Organic anion transporting polypeptide 74D): marker via orthology, IEA based on Slco1a1 (Rno), Slco1c1 (Rno)
- orb (oo18 RNA-binding protein): marker via orthology, IEA based on Cpeb1 (Rno)
- orb2 (orb2): marker via orthology, IEA based on CPEB4 (Hsa)
- Pde11 (Phosphodiesterase 11): implicated via orthology, IEA based on Pde5a (Rno)
- phu (phurba tashi): implicated via orthology, IEA based on PHO8 (Sce)
- Pu (Punch): marker via orthology, IEA based on Gch1 (Rno)
- Regnase-1 (Regnase 1): implicated via orthology, IEA based on Zc3h12a (Mmu)
- Rho1 (Rho1): marker via orthology, IEA based on Rhoa (Rno)
- Rok (Rho kinase): marker via orthology, IEA based on Rock2 (Rno)
- S6k (Ribosomal protein S6 kinase): marker via orthology, IEA based on Rps6kb1 (Rno)
- Sod2 (Superoxide dismutase 2 (Mn)): marker via orthology, IEA based on SOD2 (Hsa)
- Spn27A (Serpin 27A): marker via orthology, IEA based on Agt (Rno)
- Spn28B (Serpin 28B): marker via orthology, IEA based on Agt (Rno)
- Spn28Da (Serpin 28Da): marker via orthology, IEA based on Agt (Rno)
- Spn28F (Serpin 28F): marker via orthology, IEA based on Agt (Rno)
- Spn31A (Serpin 31A): marker via orthology, IEA based on Agt (Rno)
- Spn38F (Serpin 38F): marker via orthology, IEA based on Agt (Rno)
- Spn42Dc (Serpin 42Dc): marker via orthology, IEA based on Agt (Rno)
- Spn42Dd (Serpin 42Dd): marker via orthology, IEA based on Agt (Rno)
- Spn43Aa (Serpin 43Aa): marker via orthology, IEA based on Agt (Rno)
- Spn47C (Serpin 47C): marker via orthology, IEA based on Agt (Rno)
- Spn53F (Serpin 53F): marker via orthology, IEA based on Agt (Rno)
- Spn55B (Serpin 55B): marker via orthology, IEA based on Agt (Rno)
- Spn88Ea (Serpin 88Ea): marker via orthology, IEA based on Agt (Rno)
- Spn88Eb (Serpin 88Eb): marker via orthology, IEA based on Agt (Rno)
- srl (spargel): marker via orthology, IEA based on Ppargc1a (Rno)

Disease: primary biliary cholangitis
A liver cirrhosis characterized by chronic and slow progressive destruction of intrahepatic bile ducts.
Identifier: DOID:12236
Synonyms: biliary cirrhosis; biliary liver cirrhosis; cholestatic cirrhosis; chronic nonsuppurative destructive cholangitis; obstructive liver cirrhosis; PBC
Parent terms: is a autoimmune disease of gastrointestinal tract; is a intrahepatic cholestasis; is a liver cirrhosis; is a primary immunodeficiency disease
